# Maturity onset diabetes of the young

Organism: Rattus norvegicus
Source: miEAA, KEGG mature

microRNAs (6):
rno-miR-190a-5p, rno-miR-124-3p, rno-miR-30c-5p, rno-miR-383-5p, rno-miR-30a-5p, rno-miR-338-3p
